Organism: Homo sapiens
Source: Harmonizome dataset Reactome Pathways 2024
Set type: pathway
Association: protein-pathway associations from curated pathways
Measurement: association by literature curation

Genes (450):
MPP7, PKP4, EPHA2, RHOU, ARHGAP29, NET1, SOWAHC, PKN2, BAIAP2, DIAPH2, STARD8, ECT2, MYO6, TRA2B, BCAP31, NIPSNAP2, CAV1, ACTB, DOCK3, TPM4, ARHGEF7, SH3BP1, HINT2, ARHGEF40, SOS2,
DDX39B, ARHGAP25, GMIP, LBR, FERMT2, TFRC, CEP97, SLC4A7, IL32, NGEF, WIPF3, ARHGEF2, ARHGAP31, KALRN, ARHGAP8, SRGAP1, CYBB, SPATA13, PKN1, PRAG1, SENP1, DIAPH1, ELMO2, NOXO1, DOCK8,
PARD6B, MACO1, RHOV, STAM2, LEMD3, ITGB1, FRS3, DSP, DOCK5, PLEKHG3, DBN1, ARHGAP30, SRC, C1QBP, SH3PXD2A, TOR1AIP1, TMPO, BAIAP2L1, STARD13, CCP110, RAPGEF1, EFHD2, MCF2, EPSTI1, SLC1A5,
RHOJ, BASP1, ROCK1, DOCK7, TMOD3, CYFIP1, CAPZB, NCF2, PAK1, CDC42EP4, CDC37, PARD6A, BLTP3B, DBT, EMC3, WWP2, CDC42BPB, VAV2, PLEKHG2, PAK2, STIP1, SCRIB, FLOT2, ARHGAP1, RAC3,
RBBP6, PAK6, FGD5, ADD3, NCK1, STMN2, TNFAIP1, UBXN11, SPEN, FMNL1, VAV1, ARHGAP28, RHOA, CDC42EP2, TAOK3, WIPF2, DEF6, LMNB1, JUP, ANKLE2, VMA22, NDUFS3, VCP, STK38, PIK3CA,
RASAL2, ESYT1, NCKAP1L, ARHGAP35, CFTR, ARHGAP27, PTK2B, WDR6, FAM135A, TUBA1B, DDRGK1, SH3RF1, FGD3, PIK3R2, NDUFA5, RHOH, JAG1, DIAPH3, FAM13A, ARHGEF18, ARHGAP15, NOX3, WIPF1, DLG5, ARHGEF11,
STK10, DOCK2, CSK, ARHGEF10L, RBMX, SHKBP1, ARAP2, IQGAP1, TXNL1, DOCK9, RAC2, VANGL2, GOLGA8R, DOCK11, PLEKHG4B, VANGL1, HSP90AB1, OPHN1, FGD1, KTN1, RRAS2, ARHGEF6, TMEM59, YKT6, TPM3,
WASF2, ALS2, MAP3K11, SRGAP3, COPS2, CKB, SHMT2, VAMP3, ZAP70, SLITRK5, ARHGAP32, WDR91, NCKAP1, NOXA1, MSI2, PAK3, GARRE1, RHOQ, BRK1, ACTN1, ARHGAP42, CIT, CCDC187, ARHGEF39, PIK3R1,
TRIP10, SWAP70, TEX2, ROCK2, ARHGAP17, ITSN2, DNMBP, GNA13, IQGAP2, NSFL1C, WHAMM, PICALM, SCFD1, RHOD, STEAP3, CDC42BPA, ARAP3, PLXNB1, RAB7A, HMOX2, FRS2, DOCK4, FAM13B, ARFGAP2, ARHGDIB,
ARHGAP40, CPD, PIK3R3, RALBP1, TMEM87A, DOCK1, PLEKHG1, SRRM1, BCR, LETM1, KCTD13, NISCH, OBSCN, FAM91A1, ARHGEF12, NOX1, RACGAP1, CDC42EP5, PLXNA1, ERBIN, DOCK10, SRGAP2, PCDH7, PLD1, BAIAP2L2,
ARHGAP19, FMNL2, ARHGAP5, GFOD1, ABI1, MTX1, MCF2L, HSP90AA1, LMAN1, FMNL3, MUC13, ARHGAP9, FLOT1, VIM, RALGAPA1, EMD, MYO9B, GJA1, MOSPD2, SNAP23, PREX1, NCK2, FAF2, MCAM, TIAM2,
IQGAP3, ARHGEF3, DOCK6, RHPN1, NCF4, RND1, DEPDC1B, ARHGAP12, ARHGAP21, SYDE2, ITSN1, NCF1, CCT2, ARHGEF28, PLEKHG4, VAV3, CHN2, RND2, HNRNPC, GPS1, FARP2, STX5, SLITRK3, ARHGEF25, ARHGEF10,
ANKRD26, TAGAP, ARHGAP33, ZNF512B, ARHGAP45, FNBP1, RHOF, WASL, ANLN, ABL2, SAMM50, FILIP1, CYBA, DSG1, AKAP13, MYO9A, ABR, ARHGEF15, ARHGAP11A, FNBP1L, OCRL, STOM, ARHGEF19, CCT6A, COPS4,
CLTC, PAK4, TRIO, ARL13B, SLK, ARHGDIG, ARHGEF17, LRRC1, WDR11, ARHGAP18, ACTG1, TIAM1, OSBPL11, ARAP1, ARMCX3, CPNE8, CDC42EP3, SACK1B, CKAP4, TWF1, RHOG, PHIP, ARHGEF5, CCDC88A, DLC1,
DDX4, GIT1, PLEKHG6, RHOBTB2, SPTAN1, CUL3, SEMA4F, ARHGAP22, FGD2, ARHGAP39, WASF3, WASF1, GOPC, ANKFY1, CPSF7, RHOC, PKN3, CCT7, ARHGAP20, HSPE1, MTMR1, MTR, ATP6AP1, CDC42SE2, DSG2,
CAVIN1, AKAP12, FGD4, ARHGEF9, GOLGA3, KCTD3, RHOB, ARHGEF16, GRB7, ARHGEF1, RNF20, PAK5, PLXND1, DST, SYDE1, WAS, KIDINS220, AMIGO2, ARHGAP4, FARP1, ARHGDIA, ARHGAP11B, RTKN, ARHGAP10, ARHGAP24,
SPTBN1, ARHGAP6, STAM, ARHGAP44, SOS1, ARHGEF26, ARHGAP26, RASGRF2, USP9X, STBD1, DAAM1, ABI2, KIF14, CDC42EP1, VAPB, WDR81, ALDH3A2, ARHGEF4, ACBD5, PEAK1, FAM169A, CYFIP2, UACA, ABCD3, ARHGAP23,
PLD2, LCK, PDE5A, CDC42, AAAS, POTEE, RAC1, NUDC, NHS, GRB2, RHOBTB1, PGRMC2, ACTC1, TJP2, VRK2, HGS, RHPN2, PLEKHG5, CHN1, RND3, GIT2, PTPN13, LAMTOR1, ARFGAP3, PREX2

Gene set: RHO GTPase cycle
Link: https://reactome.org/PathwayBrowser/#/R-HSA-9012999
